Organism: Homo sapiens
Source: miEAA, NPInter mature

microRNAs (62):
hsa-miR-1226-3p, hsa-miR-128-3p, hsa-miR-137-3p, hsa-miR-139-3p, hsa-miR-144-3p, hsa-miR-148a-3p, hsa-miR-148b-3p, hsa-miR-152-3p, hsa-miR-16-1-3p, hsa-miR-17-3p, hsa-miR-182-3p, hsa-miR-183-3p, hsa-miR-2053, hsa-miR-216a-3p, hsa-miR-217-5p, hsa-miR-224-3p, hsa-miR-23a-3p, hsa-miR-23b-3p, hsa-miR-26b-3p, hsa-miR-27a-3p, hsa-miR-27b-3p, hsa-miR-31-3p, hsa-miR-3148, hsa-miR-3150a-3p, hsa-miR-3151-5p,
hsa-miR-3155a, hsa-miR-3175, hsa-miR-320a-3p, hsa-miR-320b, hsa-miR-320c, hsa-miR-320d, hsa-miR-335-3p, hsa-miR-361-3p, hsa-miR-3681-3p, hsa-miR-370-3p, hsa-miR-376c-3p, hsa-miR-421, hsa-miR-4272, hsa-miR-4275, hsa-miR-4429, hsa-miR-499a-3p, hsa-miR-513b-5p, hsa-miR-513c-5p, hsa-miR-520d-3p, hsa-miR-524-3p, hsa-miR-544a, hsa-miR-544b, hsa-miR-548l, hsa-miR-548x-3p, hsa-miR-569,
hsa-miR-573, hsa-miR-586, hsa-miR-587, hsa-miR-597-5p, hsa-miR-614, hsa-miR-621, hsa-miR-626, hsa-miR-628-3p, hsa-miR-629-3p, hsa-miR-670-3p, hsa-miR-675-3p, hsa-miR-944

microRNA set: GSPT1
